Organism: Rattus norvegicus
Source: miEAA, miRWalk GO mature

microRNAs (2):
rno-let-7d-5p rno-miR-21-5p

microRNA set: GO0070848 response to growth factor stimulus
